Alveolar cell, Lung, Non-small Cell Lung Cancer
Homo sapiens, CellMarker 2.0

Cell Ontology: CL:0002325
Papers: A clonal expression biomarker associates with lung cancer mortality. Nature medicine 2019 (PMID 31591602)
Tissue: Lung
Condition: Non-small Cell Lung Cancer

Marker genes (1):
- AGER (advanced glycosylation end-product specific receptor): experiment (PMID 31591602)
